Organism: Danio rerio
Source: Alliance of Genome Resources disease annotations
Evidence codes: IEA electronic annotation

Associated genes (2):
- ednrba (endothelin receptor type Ba): implicated via orthology, IEA based on Ednrb (Rno)
- ednrbb (endothelin receptor type Bb): implicated via orthology, IEA based on Ednrb (Rno)

Further genes annotated to more specific terms (40):
ache, aebp2, edn3b, erbb2, gdnfa, gdnfb, gfra1a, gfra1b, gstm.1, gstm.2, gstt1a, gstt1b, hdac8, ihha, ihhb, itgb1a, itgb1b, itgb1b.1, itgb1b.2, kifbp, kita, kitb, med24, mpz, ngfra,
ngfrb, nrtn, ntrk1, pink1, ret, rmrp, shha, shhb, slc2a1a, slc2a1b, sox10, stx1a, wnt8b, zeb2a, zeb2b

Disease: megacolon
A colonic disease that is characterized by an abnormal dilation of the colon.
Identifier: DOID:11372
Synonyms: dilatation of colon
Parent terms: is a colonic disease
Child terms with annotated genes: Hirschsprung's disease (42)
